xanthine catabolic process
Bos taurus, Gene Ontology annotations

The chemical reactions and pathways resulting in the breakdown of xanthine, 2,6-dihydroxypurine, a purine formed in the metabolic breakdown of guanine but not present in nucleic acids.

Identifier: GO:0009115
Synonyms: xanthine breakdown; xanthine catabolism; xanthine degradation
Parent terms: is a purine nucleobase catabolic process; is a xanthine metabolic process
Aspect: biological process
Evidence codes: IBA biological aspect of ancestor; IEA electronic annotation; ISS sequence or structural similarity

Genes annotated directly (2):
- URAD (ureidoimidazoline (2-oxo-4-hydroxy-4-carboxy-5-) decarboxylase): involved in, IEA
- XDH (xanthine dehydrogenase): involved in, ISS; IBA
